electron transfer activity
Candida albicans SC5314, Gene Ontology annotations

A molecular function representing the directed movement of electrons from one molecular entity to another, typically mediated by electron carriers or acceptors, resulting in the transfer of energy and/or the reduction-oxidation (redox) transformation of chemical species. This activity is fundamental to various biological processes, including cellular respiration and photosynthesis, as well as numerous enzymatic reactions involved in metabolic pathways.

Identifier: GO:0009055
Parent terms: is a molecular_function
Child terms with annotated genes: cytochrome-c oxidase activity (12); electron-transferring-flavoprotein dehydrogenase activity (5); quinol-cytochrome-c reductase activity (2); NADH dehydrogenase (ubiquinone) activity (12)
Aspect: molecular function
Evidence codes: IBA biological aspect of ancestor; IEA electronic annotation; IGI genetic interaction; IMP mutant phenotype; NAS non-traceable author statement

Genes annotated directly (8):
- CYC1 (cytochrome c isoform 1): enables, IGI with SGD:S000000765, SGD:S000003809 PMID:9271112; IBA
- CYT1 (ubiquinol--cytochrome-c reductase catalytic subunit): enables, NAS PMID:15387822; IEA
- CAALFM_CR09510CA (uncharacterized protein): enables, IEA; IBA
- SDH1 (succinate dehydrogenase flavoprotein subunit): enables, IBA
- CYB5 (Cyb5p): enables, IMP PMID:15328107
- CAALFM_C604560WA (uncharacterized protein): enables, IEA; IBA
- YAH1 (adrenodoxin): enables, IBA
- SDH12 (Sdh12p): enables, IBA

Genes annotated directly: enables, IEA (4):
- CAALFM_C201690WA (succinate dehydrogenase cytochrome b subunit SDH3)
- CM_00340W
- COX15 (Cox15p)
- SDH2 (succinate dehydrogenase iron-sulfur protein subunit)

Further genes annotated to more specific terms (31):
CAALFM_C108610CA, COX9, CAALFM_C301540WA, CPD2, COX2, CM_00250W, CAALFM_C501960CA, CAALFM_C208100WA, FESUR1, CM_00220W, NAD3, NAD5, COX1, CM_00240W, COX3a, NAD1, NAD4L, NAD4, AIF1, COX3b, CAALFM_CR10140WA, CM_00230W, ALI1, NAD2, NUC2,
NDH51, CAALFM_C403190WA, NAD6, COB, COX5, RIP1
